Organism: Homo sapiens
Source: GeneSigDB
Tissue: Lung
Study organism: Human
Platform: affy_U133A_2
Source paper: PMID 20179162, Table3b1

Genes (10):
- ARHGDIB (Rho GDP dissociation inhibitor beta)
- CD99 (CD99 molecule (Xg blood group))
- DUSP6 (dual specificity phosphatase 6)
- GRHPR (glyoxylate and hydroxypyruvate reductase)
- H2BC12 (H2B clustered histone 12)
- HBG2 (hemoglobin subunit gamma 2)
- IGLL1 (immunoglobulin lambda like polypeptide 1)
- MAGEA3 (MAGE family member A3)
- NREP (neuronal regeneration related protein)
- PTMA (prothymosin alpha)

Signature: Lung_Tahir10_10genes_Leukemia/Lymphoma
Table 3. Method 2 (DLDA: diagonal linear discriminant analysis) analysis of leukemia/lymphoma predictor genes Method 2 genes (82%) ?The best DLDA predictor gene set is shown for all of the genes  as well as the Bcl-2 family genes.
